Phenotype: Thyroid hemiagenesis
Species: Homo sapiens
Database: Human Phenotype Ontology gene annotations
Description: Absence of a lobe of the thyroid gland related to a failure of its embryologic development.
Identifier: HP:0011780
Parent terms: is a Aplasia/Hypoplasia of the thyroid gland

Genes with this phenotype in their diseases (1):
- NKX2-1 (NK2 homeobox 1): Brain-lung-thyroid syndrome (ORPHA:209905, occasional)
